Griscelli syndrome type 1
Homo sapiens, Enrichr library Rare Diseases AutoRIF Gene Lists

Set type: genes associated with a disease
Resource: https://amp.pharm.mssm.edu/geneshot/

Genes (33):
SOX10 SRY OSTM1 RAB38 TYRP1 SAG ATRN MLPH SLC24A5 PCP2 EDN3 EDNRB KIT TYR MYO5A MGRN1 MCOLN3 TRPM1 PAX3 OCA2 SNAI2 RAB27A MC1R SLC2A9 PMEL
KITLG STX17 VPS11 SLC45A2 ASIP MITF RPE LYST
